Organism: Homo sapiens
Source: TFLink, small- and large-scale evidence

Targets (2):
- CDH1 (cadherin 1)
- FZR1 (fizzy and cell division cycle 20 related 1)

Transcription factor: RBBP7 (RB binding protein 7, chromatin remodeling factor)
